GO term: phosphotyrosine residue binding
Species: Rattus norvegicus
Database: Gene Ontology annotations
Description: Binding to a phosphorylated tyrosine residue within a protein.
Identifier: GO:0001784
Parent terms: is a protein phosphorylated amino acid binding
Aspect: molecular function
Evidence codes: IBA biological aspect of ancestor; IDA direct assay; IEA electronic annotation; IPI physical interaction; ISO sequence orthology; ISS sequence or structural similarity; TAS traceable author statement

Genes annotated directly (15):
- Cblb (Cbl proto-oncogene B): enables, IEA
- Shb (SH2 domain containing adaptor protein B): enables, IBA; IEA; ISO
- Fgr (FGR proto-oncogene, Src family tyrosine kinase): enables, ISS; ISO
- Shf (Src homology 2 domain containing F): enables, IBA
- Cbl (Cbl proto-oncogene): enables, IEA
- Sh2d3c (SH2 domain containing 3C): enables, IEA
- Sla (src-like adaptor): enables, IBA
- Ptpn6 (protein tyrosine phosphatase, non-receptor type 6): enables, IBA; ISO
- Shd (src homology 2 domain-containing transforming protein D): enables, IBA
- Samsn1 (SAM domain, SH3 domain and nuclear localization signals, 1): enables, IBA; IEA; ISO
- Shc3 (SHC adaptor protein 3): enables, TAS PMID:12882334; ISO
- Acp2 (acid phosphatase 2, lysosomal): enables, IDA PMID:7686862
- Bcar3 (BCAR3 adaptor protein, NSP family member): enables, IEA; ISS; ISO
- Shc1 (SHC adaptor protein 1): enables, IPI with Erbb2 PMID:9271418; ISO
- Grb2 (growth factor receptor bound protein 2): enables, IPI with Erbb2 PMID:9271418; IBA; ISO

Genes annotated directly: enables, IEA; ISO (7):
- Abl1 (ABL proto-oncogene 1, non-receptor tyrosine kinase)
- Cblc (Cbl proto-oncogene C)
- Crk (CRK proto-oncogene, adaptor protein)
- Crkl (CRK like proto-oncogene, adaptor protein)
- Nck2 (NCK adaptor protein 2)
- Sh3bp2 (SH3-domain binding protein 2)
- Zap70 (zeta chain of T cell receptor associated protein kinase 70)

Genes annotated directly: enables, ISO (22):
- Lck (LCK proto-oncogene, Src family tyrosine kinase)
- Pik3r1 (phosphoinositide-3-kinase regulatory subunit 1)
- Mapk1 (mitogen activated protein kinase 1)
- Irs1 (insulin receptor substrate 1)
- Ptpn11 (protein tyrosine phosphatase, non-receptor type 11)
- Pik3r2 (phosphoinositide-3-kinase regulatory subunit 2)
- Ptpn3 (protein tyrosine phosphatase, non-receptor type 3)
- Syk (spleen associated tyrosine kinase)
- Mapk3 (mitogen activated protein kinase 3)
- Pik3r3 (phosphoinositide-3-kinase regulatory subunit 3)
- Abl2 (ABL proto-oncogene 2, non-receptor tyrosine kinase)
- Stap1 (signal transducing adaptor family member 1)
- Ptpn5 (protein tyrosine phosphatase, non-receptor type 5)
- Pfn1 (profilin 1)
- Plcg2 (phospholipase C, gamma 2)
- Socs3 (suppressor of cytokine signaling 3)
- Vav2 (vav guanine nucleotide exchange factor 2)
- Yes1 (YES proto-oncogene 1, Src family tyrosine kinase)
- Rasa1 (RAS p21 protein activator 1)
- Ldlrap1 (low density lipoprotein receptor adaptor protein 1)
- Vav1 (vav guanine nucleotide exchange factor 1)
- Hck (HCK proto-oncogene, Src family tyrosine kinase)
